Organism: Homo sapiens
Source: SignatureDB (Staudt laboratory)

Genes (35):
- ACY3
- AFF2
- ANK1
- ANKRD36BP2
- BCL7A
- BMP7
- BTN1A1
- HMCES
- SMIM14
- CADPS
- CCDC88A
- CD38
- CTNNBIP1
- CYP39A1
- DNASE1
- DOK3
- FANCA
- FHOD3
- GCSAM
- HAUS8
- TMEM131L
- LHFPL6
- LOC285286
- MME
- PEG10
- PEX5
- PRDM15
- RNFT2
- SSBP2
- ST14
- SUSD3
- TNFSF8
- VPREB3
- XKR6
- ZNF581

Gene list: GC B CELL BLHIGH DLBCLLOW
